Organism: Homo sapiens
Source: Harmonizome dataset GeneRIF Biological Term Annotations
Set type: biological term
Association: gene-biological term associations from literature-supported statements describing functions of genes
Measurement: association by literature curation

Genes (10):
- ARX (aristaless related homeobox)
- FOXE1 (forkhead box E1)
- FOXL2 (forkhead box L2)
- GPX1 (glutathione peroxidase 1)
- HOXA13 (homeobox A13)
- HOXD13 (homeobox D13)
- NIPA1 (NIPA magnesium transporter 1)
- PABPN1 (poly(A) binding protein nuclear 1)
- PHOX2B (paired like homeobox 2B)
- SOX3 (SRY-box transcription factor 3)

Gene list: polyalanine
